microRNA set: OPHN1
Species: Homo sapiens
Database: miEAA, miRTarBase mature

microRNAs (44):
hsa-miR-1208, hsa-miR-1269a, hsa-miR-1269b, hsa-miR-1272, hsa-miR-1288-3p, hsa-miR-1323, hsa-miR-193a-3p, hsa-miR-193b-3p, hsa-miR-30a-5p, hsa-miR-30b-5p, hsa-miR-30c-5p, hsa-miR-30d-5p, hsa-miR-30e-5p, hsa-miR-3185, hsa-miR-3187-3p, hsa-miR-3190-5p, hsa-miR-3662, hsa-miR-3919, hsa-miR-4515, hsa-miR-4529-3p, hsa-miR-4529-5p, hsa-miR-4740-5p, hsa-miR-4756-3p, hsa-miR-4789-5p, hsa-miR-497-3p,
hsa-miR-5007-3p, hsa-miR-5009-5p, hsa-miR-539-5p, hsa-miR-548aa, hsa-miR-548ap-3p, hsa-miR-548m, hsa-miR-548o-3p, hsa-miR-548t-3p, hsa-miR-551b-5p, hsa-miR-5680, hsa-miR-6505-5p, hsa-miR-653-3p, hsa-miR-6847-3p, hsa-miR-7153-3p, hsa-miR-7156-3p, hsa-miR-7844-5p, hsa-miR-8058, hsa-miR-8084, hsa-miR-92a-1-5p
